# ZIC2 (Zic family zinc finger 2)

Organism: Homo sapiens
Source: ChEA3 tissue library, liver
Content: genes co-expressed with the factor in samples of this tissue

Co-expressed genes (300):
DLX4, PPM1G, TRIP13, DNAAF5, HMX3, SBK3, FBXL16, IGFL1P1, TKT, PKN3, TAF6, ELOVL3, EEF1A2, MCM2, BEGAIN, CIZ1, CCN5, UHRF1, TEX36, HNRNPUL1, HOXC9, FOXN1, MYBL2, SMIM45, HOXC13,
KIAA1549, CCDC34, HOXC11, SMC1A, CALHM3, HCN2, EIF1P4, CDKN2C, PODXL2, CCT5, FOXL2, SNRNP200, RP11-262H14.5, FTSJ1, FAM81A, HOXA13, SH3GL2, SSRP1, LRP8, TONSL, FOXM1, MCIDAS, AHRR, SLC7A5, KIF26A,
FOXE1, SET, DDX54, AC016717.1, CEP72, TCOF1, RPL35, INCENP, DBF4B, KHSRP, SPMAP2, CEP55, OR51B4, CHAF1A, TBX1, MED22, MFSD12, E2F1, NKD2, LMNB2, KIF18B, CTC-295J13.3, PTBP1, ALPP, IRAK1,
GBX2, FOLR1, FBL, OR2Z1, WHRN, JPH3, PRPF19, MCM3, TIMELESS, NYAP2, CAMK2N2, PABPC1, AATF, HUWE1, SP9, CDC6, CAD, CDK16, BCOR, NCOR2, CDT1, FEN1, ARHGAP39, WNT10B, CRTC3,
HECW1, RAB35, EN2, PASD1, HOXC10, RPL12, NCAPD2, EFTUD2, TRIM28, KCNJ18, DHX37, CLPTM1L, GLP2R, SPINK5, YBX1, TPX2, UPF3B, KRT80, SAGE1, NELFB, SPINK13, RPL8, RP1-258N20.3, SIX2, RNF182,
MYO10, KCNQ2, PITX1, RPS2, IPO9, RP11-810P12.1, NOC2L, CEP131, HNRNPA1P38, U2AF2, SPDL1, GTF2IRD1, RP11-460N20.4, CELSR3, EEF2, HMG20B, ALYREF, LY6K, LRFN4, PDAP1, PTDSS2, ANLN, RECQL4, NUP188, SPINDOC,
ZMYND19, GTSE1, DYNC2I2, CBX2, RP11-443P15.2, COL6A4P1, SACK1D, PLEC, IQGAP3, PLP2, RABL6, IRS4, AL589743.1, TMEM178B, DMRTA2, CCT7, EIF3B, CENPA, NKX3-2, STIP1, APC2, PSMC3IP, ISL2, POLA1, BSG,
NACC1, LSM14B, UNG, FGD1, TCF19, CSE1L, SIM2, CCDC92B, SOX12, TBC1D28, RP6-24A23.6, INTS1, RPLP0, GPR158, NCAPG2, PLK1, MYO1E, RAVER1, GABRA3, FBXO43, PLXND1, SLC25A6, CSPG5, TICRR, HCFC1,
CCDC166, MYO19, UBA1, HNRNPR, BAZ1B, DHX30, GOLGA2P7, PRC1, RPL7P3, DLX1, ENAH, APEX2, NONO, SLC6A8, TMEM201, LMNB1, RP11-424C20.2, RFC4, NUAK1, DNMT1, CTB-50L17.10, AC138647.1, HOMER3, SENP3, SF3B2,
ARTN, SEPTIN3, ACTN4, NME2, FLYWCH2, PRR11, FAM133A, LLNLR-271C9.1, FANCA, POLD1, CITED1, CLSPN, SCML2P1, ART1, HDGF, EEF1G, KHDRBS1, IMPDH1, PARP1, GPR156, FSCN1, CENPB, NUCLEOLIN, POLA2, NEK2,
ZNF860, KLHL35, PRRC2A, KCNJ12, ANKRD13B, MN1, TEAD4, ECT2, DRGX, RFWD3, RACGAP1, NPM1P9, CBX1, SLC16A6, CDCA4, PRRC2B, ANAPC7, DROSHA, ABCF1, ZNF282, FBXO41, HOXD3, RPL7A, TRAF2, PPP1R26,
SMARCA4, ASF1B, REXO4, CTD-2228K2.1, TNRC18, HNRNPM, DDX46, EHMT2, SLC41A3, AURKA, DVL2, RNASEH2A, RIBC2, HPDL, PHF19, DUSP5P1, MNX1, MTA1, PSRC1, RP11-429A20.2, NPM1, TMEM250, ESPL1, CARD10, GMPS
